Gene set: GOMF_MOLECULAR_CARRIER_ACTIVITY
Species: Homo sapiens
Database: MSigDB 2026.2.Hs, GO molecular function
Description: molecular carrier activity
Exact source: GO:0140104

Members (329):
BAG3, WFS1, ABCA10, RFT1, SUPT16H, IFT122, GRAMD1C, APOM, VPS13D, XPO6, ASF1B, APLF, KPNA7, TIMM9, DISP1, FABP12, PRELID2, BAG6, OSBPL7, KPNA6, APOD, SPNS2, PEX5, ATG9B, ANKRD13C,
ANO3, ABCA8, GAS1, ASF1A, SERINC3, IFT140, PEX6, PFDN6, ATAD1, DAXX, IPO11, SMARCAD1, EMC7, SERPINA6, GLRX3, CBLIF, XPO1, ABCA3, APOF, EIF4ENIF1, VDAC2, CDON, SNUPN, GET4, AIP,
VAT1, HBG2, PITPNB, MMAA, ABCA1, ORM2, PITPNA, CYGB, APOB, ABCA12, PRELID1, OXT, NUP98, ATP9A, ATP8A2, HIKESHI, ABCA7, APOA1, ATP10B, PARK7, PRDM12, CFHR4, ANO9, IPO7, CIDEC,
GOLGA1, VPS13A, VPS13C, ATP13A1, FXN, NUBP2, EMC3, CETP, PLSCR1, VBP1, APOC4, FABP2, BOC, GC, CHAF1A, ATP11B, PHETA2, NUP214, CDC50B, ARV1, KPNA1, OSBPL6, KPNA2, TSPO, DNAJB11,
PITPNC1, IPO4, ATP9B, OSBPL11, OSBPL9, CALR, IPO13, XKR8, EMC6, IPCEF1, ATP10A, COX11, CLPTM1L, MFSD2A, NFS1, GRAMD1A, ATP7A, PITPNM3, ZNG1B, PLTP, ANO7, XPO7, HBZ, FABP5, ATP8B1,
PTMA, EMC1, PFDN5, GPIHBP1, ZNG1E, JDP2, NUBPL, EMC10, APOA2, XPO4, ISCU, RBP1, ANP32E, PFDN4, HBA1, SCUBE2, ZNG1A, ANO6, ABCB4, CIDEA, STARD4, PLEKHJ1, ABCB1, HBA2, CLU,
NDUFAB1, KPNB1, GLTP, SCO2, PTCH2, ABCA5, ABCG8, GLTPD2, SCP2, VPS72, ORM1, PRELID3B, WRAP53, RBP4, WDR19, PTCH1, PITPNM1, TMEM41B, PLEKHA8, CNTFR, MYD88, PITPNM2, PLEKHA3, CRLF1, RANBP6,
MTCH1, PEX1, PCTP, RANBP17, PLSCR3, ATP8B4, TIPE3, KPNA3, PEX19, TCN2, CPTP, CD14, MB, CSE1L, SFTPA1, PSAP, RAN, RBP2, ABCG5, STX1A, VMP1, TRIAP1, TTC1, PFDN1, BLTP1,
CCS, SLCO2A1, ATP8B2, GM2A, ZNG1C, OSBPL10, OSBPL1A, NAP1L1, FABP3, APOLTP, HBQ1, TTPA, PDE6D, ATP8A1, MFSD2B, ATP11C, DUSP16, FABP7, NUTF2, PDZD8, MTCH2, TNPO3, MTRR, PDCD2, HBM,
TNPO2, CERT1, ATG2B, URM1, AVP, IPO5, NPC1, ATG9A, WDR35, PLSCR4, ATP10D, NME4, ZNG1F, HILPDA, ABCA2, MMGT1, APOA5, PLSCR2, XKR9, SERINC5, IPO8, STARD7, APOA4, NPC2, BSG,
HIRIP3, GET3, HBD, HSD17B13, NUP42, GLRX5, TIMM22, CIDEB, ATP11A, PHETA1, TNPO1, IPO9, TMEM63B, APOE, MTTP, COX18, MMADHC, SPTY2D1, GPR45, EMC4, PFDN2, NUP58, COX17, HBG1, TIMM10,
CLN3, ABCA6, FABP1, ABCA4, ESYT1, ABCA9, EMC9, FABP9, PLEKHA8P1, ALB, CDC50A, HBE1, TIMM10B, ABCG1, C2CD2L, STAR, KPNA5, STARD10, OXA1L, GRAMD1B, ANO4, FABP4, OSBPL3, OSBPL8, OSBPL2,
ATOX1, PLSCR5, APOL3, EMC8, TMCO6, EMC2, ATG2A, LBP, NUBP1, GSTA1, KPNA4, XPO5, ATP8B3, OSBPL5, PRELID3A, STARD3, BLTP3B, HBB, TF, ABCA13, IFT27, SCO1, SERINC2, DPH3, FABP6,
OSBP, XKR4, NGB, STARD5
